microRNA set: Blood-Tumor Barrier Permeability
Species: Homo sapiens
Database: miEAA, TAM Function precursor

microRNAs (3):
- hsa-mir-34c
- hsa-mir-181a-1
- hsa-mir-181a-2
